# PMC7889351-6664453.f1.docx-17-MAF MAF

Organism: Homo sapiens
Source: Enrichr library Rummagene transcription factors
Set type: gene sets mined from supplementary tables of open-access papers
Resource: https://rummagene.com/

Genes (52):
- RCSD1 (RCSD domain containing 1)
- AKAP10 (A-kinase anchoring protein 10)
- ARHGAP25 (Rho GTPase activating protein 25)
- NR1H3 (nuclear receptor subfamily 1 group H member 3)
- CD163 (CD163 molecule)
- SCAP (SREBF chaperone)
- IRF4 (interferon regulatory factor 4)
- ALCAM (activated leukocyte cell adhesion molecule)
- GCA (grancalcin)
- AXL (AXL receptor tyrosine kinase)
- WFDC2 (WAP four-disulfide core domain 2)
- NLRP3 (NLR family pyrin domain containing 3)
- MAFB (MAF bZIP transcription factor B)
- HHEX (hematopoietically expressed homeobox)
- LMO2 (LIM domain only 2)
- EGR1 (early growth response 1)
- RNF166 (ring finger protein 166)
- JUN (Jun proto-oncogene, AP-1 transcription factor subunit)
- CD47 (CD47 molecule)
- NME4 (NME/NM23 nucleoside diphosphate kinase 4)
- APOB (apolipoprotein B)
- PLSCR1 (phospholipid scramblase 1)
- DUT (deoxyuridine triphosphatase)
- TMEM140 (transmembrane protein 140)
- CH25H (cholesterol 25-hydroxylase)
- MAD2L1 (mitotic arrest deficient 2 like 1)
- CDH5 (cadherin 5)
- PELI2 (pellino E3 ubiquitin protein ligase family member 2)
- NEIL3 (nei like DNA glycosylase 3)
- UCP2 (uncoupling protein 2)
- DUSP4 (dual specificity phosphatase 4)
- MAP2K7 (mitogen-activated protein kinase kinase 7)
- CD14 (CD14 molecule)
- ITGA6 (integrin subunit alpha 6)
- CCL20 (C-C motif chemokine ligand 20)
- EIF2AK2 (eukaryotic translation initiation factor 2 alpha kinase 2)
- IGFBP4 (insulin like growth factor binding protein 4)
- VAT1 (vesicle amine transport 1)
- CDK1 (cyclin dependent kinase 1)
- RSAD2 (radical S-adenosyl methionine domain containing 2)
- PPP1R3C (protein phosphatase 1 regulatory subunit 3C)
- THBD (thrombomodulin)
- LIPA (lipase A, lysosomal acid type)
- EPRS1 (glutamyl-prolyl-tRNA synthetase 1)
- TGIF1 (TGFB induced factor homeobox 1)
- CASP1 (caspase 1)
- DUSP6 (dual specificity phosphatase 6)
- RNF213 (ring finger protein 213)
- TIRAP (TIR domain containing adaptor protein)
- DCBLD2 (discoidin, CUB and LCCL domain containing 2)
- MTSS1 (MTSS I-BAR domain containing 1)
- NPR3 (natriuretic peptide receptor 3)

Study: PMC7889351
